# 17213801-RADsensitive

Organism: Homo sapiens
Source: Harmonizome dataset GeneSigDB Published Gene Signatures
Set type: PubMedID
Association: gene-PubMedID associations by PubMedID of publication reporting gene signature
Measurement: association by data aggregation

Genes (20):
- GOT1 (glutamic-oxaloacetic transaminase 1)
- PFKL (phosphofructokinase, liver type)
- DHCR7 (7-dehydrocholesterol reductase)
- ATP6V0C (ATPase H+ transporting V0 subunit c)
- PPP4C (protein phosphatase 4 catalytic subunit)
- PAFAH1B3 (platelet activating factor acetylhydrolase 1b catalytic subunit 3)
- ATP6AP1 (ATPase H+ transporting accessory protein 1)
- ATP6V1F (ATPase H+ transporting V1 subunit F)
- GPI (glucose-6-phosphate isomerase)
- RGL2 (ral guanine nucleotide dissociation stimulator like 2)
- TSPAN1 (tetraspanin 1)
- ATP6V0B (ATPase H+ transporting V0 subunit b)
- KRT8 (keratin 8)
- TOM1 (target of myb1 membrane trafficking protein)
- MIF (macrophage migration inhibitory factor)
- ALDOA (aldolase, fructose-bisphosphate A)
- CTSA (cathepsin A)
- PPP2R1A (protein phosphatase 2 scaffold subunit Aalpha)
- TUBB4B (tubulin beta 4B class IVb)
- YWHAB (tyrosine 3-monooxygenase/tryptophan 5-monooxygenase activation protein beta)

Study: PMID:17213801
Link: http://genesigdb.org/genesigdb/signaturedetail.jsp?signatureId=17213801-RADsensitive
